Organism: Candida albicans SC5314
Source: Gene Ontology annotations
Aspect: biological process
Evidence codes: IEA electronic annotation

Genes annotated directly (1):
- CDC28 (cyclin-dependent serine/threonine-protein kinase): acts upstream of or within, IEA

GO term: negative regulation of primary cell septum biogenesis
Any process that stops, prevents or reduces the frequency, rate or extent of primary cell septum biogenesis.
Identifier: GO:1905757
Parent terms: is a negative regulation of mitotic division septum assembly; is a regulation of primary cell septum biogenesis
Regulates: negatively regulates primary cell septum biogenesis
